# mRNA N1-methyladenosine dioxygenase activity

Organism: Macaca mulatta
Source: Gene Ontology annotations
Aspect: molecular function
Evidence codes: IEA electronic annotation

Catalysis of the oxidative demethylation of N1-methyladenosine RNA, with concomitant decarboxylation of 2-oxoglutarate and releases oxidized methyl group on N1-methyladenosine as formaldehyde.

Genes annotated directly (1):
- ALKBH3 (alkB homolog 3, alpha-ketoglutarate dependent dioxygenase): enables, IEA

Identifier: GO:1990930
Parent terms: is a oxidative RNA demethylase activity
